Organism: Candida albicans SC5314
Source: Gene Ontology annotations
Aspect: biological process
Evidence codes: IBA biological aspect of ancestor; IEA electronic annotation

Genes annotated directly (3):
- CAALFM_C402920WA (uncharacterized protein): involved in, IBA
- GGA2 (phosphatidylinositol 4-phosphate-binding protein): involved in, IBA
- BRO1 (Bro1p): involved in, IBA

Genes annotated directly: acts upstream of or within, IEA | involved in, IBA (6):
- CSU57
- HSE1 (ESCRT-0 subunit protein)
- VPS22 (ESCRT-II subunit protein)
- VPS27 (ESCRT-0 subunit protein)
- VPS28 (ESCRT-I subunit protein)
- VPS36 (ESCRT-II subunit protein)

Genes annotated directly: acts upstream of or within, IEA (5):
VPS2, VPS20, VPS24, VPS4, SNF7

GO term: protein transport to vacuole involved in ubiquitin-dependent protein catabolic process via the multivesicular body sorting pathway
The process of directing proteins towards the vacuole that contributes to protein catabolism via the multivesicular body (MVB) pathway.
Identifier: GO:0043328
Synonyms: protein targeting to vacuole during ubiquitin-dependent protein breakdown via the MVB pathway; protein targeting to vacuole during ubiquitin-dependent protein degradation via the MVB pathway; protein vacuolar targeting during ubiquitin-dependent protein catabolic process via the MVB pathway; protein vacuolar targeting during ubiquitin-dependent protein catabolism via the MVB pathway; protein-vacuolar targeting during ubiquitin-dependent protein breakdown via the MVB pathway; protein-vacuolar targeting during ubiquitin-dependent protein degradation via the MVB pathway
Parent terms: is a intracellular protein transport; is a late endosome to vacuole transport via multivesicular body sorting pathway; is a protein localization to vacuole; is a establishment of protein localization to vacuole; part of ubiquitin-dependent protein catabolic process via the multivesicular body sorting pathway
